Organism: Homo sapiens
Source: Alliance of Genome Resources disease annotations
Evidence codes: IEA electronic annotation

Associated genes (1):
- COA6 (cytochrome c oxidase assembly factor 6): implicated via orthology, IEA based on COA6 (Sce)

Further genes annotated to more specific terms (3):
- COA5 (cytochrome c oxidase assembly factor 5)
- COX15 (cytochrome c oxidase assembly factor COX15)
- SCO2 (synthesis of cytochrome C oxidase 2)

Disease: COX deficiency, infantile mitochondrial myopathy
A cytochrome-c oxidase deficiency disease characterized by myotonia, abnormalities of the heart and kidneys, and lactic acidosis.
Identifier: DOID:0050713
Synonyms: fatal infantile cardioencephalomyopathy due to cytochrome c oxidase deficiency; fatal infantile COX deficiency; fatal infantile cytochrome C oxidase deficiency; fatal infantile encephalocardiomyopathy
Parent terms: is a hypertrophic cardiomyopathy; is a cytochrome-c oxidase deficiency disease; is a mitochondrial encephalomyopathy
Child terms with annotated genes: mitochondrial complex IV deficiency nuclear type 2 (1); mitochondrial complex IV deficiency nuclear type 6 (1); mitochondrial complex IV deficiency nuclear type 9 (1); mitochondrial complex IV deficiency nuclear type 13 (1)
